Organism: Homo sapiens
Source: HGNC gene groups

Members (6):
- BOLL (boule RNA binding protein)
- DAZ1 (deleted in azoospermia 1)
- DAZ2 (deleted in azoospermia 2)
- DAZ3 (deleted in azoospermia 3)
- DAZ4 (deleted in azoospermia 4)
- DAZL (deleted in azoospermia like)

Gene group: DAZ RNA binding protein family  (DAZ)
References: PMID:26327816.
Identifier: HGNC group 1579
